Relations of Homo sapiens SMIM43 in curated interaction databases, through Pathway Commons

SMIM43 interacts with LMBR1 (IntAct/BioGRID) [PMID 26186194, 28514442]; SLC2A1 (IntAct) [PMID 35810171]; SLC2A3 (IntAct) [PMID 35810171]; TMEM259 (BioGRID) [PMID 26186194].